# maltose catabolic process

Organism: Saccharomyces cerevisiae S288C
Source: Gene Ontology annotations
Aspect: biological process
Evidence codes: IBA biological aspect of ancestor; IDA direct assay; IGI genetic interaction

The chemical reactions and pathways resulting in the breakdown of the disaccharide maltose (4-O-alpha-D-glucopyranosyl-D-glucopyranose).

Genes annotated directly (2):
- MAL12 (alpha-glucosidase MAL12): involved in, IGI with MAL31 PMID:20471265; IGI with MAL11 PMID:20471265; IBA
- MAL32 (alpha-glucosidase MAL32): involved in, IDA PMID:21873635; IBA

Genes annotated directly: involved in, IBA (5):
IMA4, IMA2, IMA3, IMA5, IMA1

Identifier: GO:0000025
Synonyms: malt sugar catabolic process; malt sugar catabolism; maltose breakdown; maltose degradation
Parent terms: is a maltose metabolic process; is a disaccharide catabolic process
